Organism: Homo sapiens
Source: Enrichr library Virus-Host PPI P-HIPSTer 2020
Set type: human proteins that interact, or are predicted to interact, with a virus or viral protein
Resource: http://phipster.org/

Genes (9):
BAG3, GRB2, RAD23B, RB1, RBL1, RBL2, SRC, STAT1, STAT3

Gene list: Human papillomavirus type 2 E6 protein (gene: E6)
